Lung-myofibroblast cell
Homo sapiens, Harmonizome dataset Tabula Sapiens Gene-Cell Associations

myofibroblast cell from lung associated with CL_0000186 (Tabula Sapiens)

Set type: cell type
Association: gene-cell type associations by differential expression of gene across cell types
Measurement: gene expression by RNA-seq

Genes (100):
- MT3 (metallothionein 3)
- S100B (S100 calcium binding protein B)
- PLP1 (proteolipid protein 1)
- PRPS2 (phosphoribosyl pyrophosphate synthetase 2)
- TPM1 (tropomyosin 1)
- HACD1 (3-hydroxyacyl-CoA dehydratase 1)
- ASB2 (ankyrin repeat and SOCS box containing 2)
- SLC8A1 (solute carrier family 8 member A1)
- CSTB (cystatin B)
- SCRG1 (stimulator of chondrogenesis 1)
- GATM (glycine amidinotransferase)
- BAMBI (BMP and activin membrane bound inhibitor)
- LDB3 (LIM domain binding 3)
- APOC1 (apolipoprotein C1)
- SLC22A1 (solute carrier family 22 member 1)
- PBLD (phenazine biosynthesis like protein domain containing)
- SLC25A4 (solute carrier family 25 member 4)
- CCL18 (C-C motif chemokine ligand 18)
- SLC13A3 (solute carrier family 13 member 3)
- LAPTM4B (lysosomal protein transmembrane 4 beta)
- ATP1B2 (ATPase Na+/K+ transporting subunit beta 2)
- PKIA (cAMP-dependent protein kinase inhibitor alpha)
- ACP5 (acid phosphatase 5, tartrate resistant)
- AK4 (adenylate kinase 4)
- GSTM3 (glutathione S-transferase mu 3)
- CRYAB (crystallin alpha B)
- CACNB2 (calcium voltage-gated channel auxiliary subunit beta 2)
- PFKP (phosphofructokinase, platelet)
- AKR1B1 (aldo-keto reductase family 1 member B)
- EMC10 (ER membrane protein complex subunit 10)
- FILIP1 (filamin A interacting protein 1)
- ALDH1B1 (aldehyde dehydrogenase 1 family member B1)
- PKP2 (plakophilin 2)
- PEG10 (paternally expressed 10)
- CRYL1 (crystallin lambda 1)
- PLN (phospholamban)
- SLC16A4 (solute carrier family 16 member 4)
- FADS2 (fatty acid desaturase 2)
- PPP1R12B (protein phosphatase 1 regulatory subunit 12B)
- GCHFR (GTP cyclohydrolase I feedback regulator)
- ISYNA1 (inositol-3-phosphate synthase 1)
- NKX3-1 (NK3 homeobox 1)
- C1QB (complement C1q B chain)
- MARCO (macrophage receptor with collagenous structure)
- SFRP4 (secreted frizzled related protein 4)
- C1QTNF4 (C1q and TNF related 4)
- ITGA8 (integrin subunit alpha 8)
- FDX1 (ferredoxin 1)
- SLC4A4 (solute carrier family 4 member 4)
- TMOD1 (tropomodulin 1)
- SERPINE2 (serpin family E member 2)
- SERPINE1 (serpin family E member 1)
- PSAT1 (phosphoserine aminotransferase 1)
- S100A1 (S100 calcium binding protein A1)
- PRICKLE1 (prickle planar cell polarity protein 1)
- MDH1 (malate dehydrogenase 1)
- LRRC49 (leucine rich repeat containing 49)
- FN1 (fibronectin 1)
- NCAM1 (neural cell adhesion molecule 1)
- GPM6B (glycoprotein M6B)
- ECHDC3 (enoyl-CoA hydratase domain containing 3)
- SC5D (sterol-C5-desaturase)
- RAMP1 (receptor activity modifying protein 1)
- COL1A1 (collagen type I alpha 1 chain)
- TTYH1 (tweety family member 1)
- NES (nestin)
- DPYS (dihydropyrimidinase)
- NEXN (nexilin F-actin binding protein)
- MYH11 (myosin heavy chain 11)
- TET1 (tet methylcytosine dioxygenase 1)
- ZFR2 (zinc finger RNA binding protein 2)
- MIA (MIA SH3 domain containing)
- DENND5B (DENN domain containing 5B)
- PDLIM5 (PDZ and LIM domain 5)
- CCDC80 (coiled-coil domain containing 80)
- TNFAIP6 (TNF alpha induced protein 6)
- ACTA2 (actin alpha 2, smooth muscle)
- MT1G (metallothionein 1G)
- BDH2 (3-hydroxybutyrate dehydrogenase 2)
- SV2A (synaptic vesicle glycoprotein 2A)
- TPM2 (tropomyosin 2)
- FRMD3 (FERM domain containing 3)
- ANKRD1 (ankyrin repeat domain 1)
- RXRG (retinoid X receptor gamma)
- DECR2 (2,4-dienoyl-CoA reductase 2)
- QPRT (quinolinate phosphoribosyltransferase)
- TENM3 (teneurin transmembrane protein 3)
- FTL (ferritin light chain)
- APOE (apolipoprotein E)
- MYL9 (myosin light chain 9)
- SLC16A1 (solute carrier family 16 member 1)
- PTN (pleiotrophin)
- S100A9 (S100 calcium binding protein A9)
- ETV1 (ETS variant transcription factor 1)
- ARHGAP42 (Rho GTPase activating protein 42)
- MEIS2 (Meis homeobox 2)
- C1QA (complement C1q A chain)
- SEC61A2 (SEC61 translocon subunit alpha 2)
- MYH10 (myosin heavy chain 10)
- MT1H (metallothionein 1H)
